renal vasculature (part 2 of 2)
Mus musculus, Alliance of Genome Resources curated wild-type expression

Identifier: EMAPA:28457
Parent terms: part of urinary system; part of developing vasculature of urinary system
Child terms with annotated genes: presumptive endothelium of capillary loop renal corpuscle (21); developing vasculature of metanephros (23); glomerular capillary system of maturing glomerular tuft (34); juxtaglomerular arteriole (17); developing vasculature of renal cortex (2); developing vasculature of renal medulla (2); interlobular artery (11); arcuate artery (13); arcuate vein (3); glomerular capillary system (25); afferent arteriole of mature renal corpuscle (11); renal artery (38); renal vein (12); renal medullary capillary (30); renal large blood vessel (53)
Aspect: anatomical structure

Genes expressed here, continued:
- Pias4: (TS23, RNA in situ)
- Pik3r1: (TS23, RNA in situ)
- Pja1: (TS23, RNA in situ)
- Pkd1: (TS28, knock-in reporter) PMID:11593033
- Pkhd1l1: (TS23, RNA in situ)
- Pknox1: (TS23, RNA in situ)
- Plag1: (TS23, RNA in situ)
- Plcb2: (TS23, RNA in situ)
- Plcb3: (TS23, RNA in situ)
- Plcb4: (TS23, RNA in situ)
- Plvap: (TS23, immunohistochemistry) PMID:22025255
- Pml: (TS23, RNA in situ)
- Pogz (pogo transposable element with ZNF domain): (TS23, RNA in situ)
- Polr1h: (TS23, RNA in situ)
- Polr2i (polymerase (RNA) II (DNA directed) polypeptide I): (TS23, RNA in situ)
- Polr2m: (TS23, RNA in situ)
- Porcn: (TS23, RNA in situ)
- Postn: (TS23, RNA in situ)
- Pou3f2: (TS23, RNA in situ)
- Ppard: (TS23, RNA in situ)
- Ppbp: (TS23, RNA in situ)
- Ppp3cb: (TS23, RNA in situ)
- Ppp3cc: (TS23, RNA in situ)
- Ppp3r2: (TS23, RNA in situ)
- Prdm15: (TS23, RNA in situ)
- Prdm5: (TS23, RNA in situ)
- Prkcb: (TS23, RNA in situ)
- Prkce: (TS23, RNA in situ)
- Prrx1: (TS23, RNA in situ)
- Prrx2: (TS23, RNA in situ)
- Psmd14: (TS23, RNA in situ)
- Ptger1: (TS23, RNA in situ)
- Ptgr1: (TS23, RNA in situ)
- Ptn: (TS23, RNA in situ)
- Ptprb: (TS28, knock-in reporter) PMID:17360632
- Ptprm (protein tyrosine phosphatase receptor type M): (TS22, RNA in situ) PMID:9510027
- Ptpru: (TS23, RNA in situ)
- Pygo1 (pygopus 1): (TS23, RNA in situ)
- Qrich1: (TS23, RNA in situ)
- Rab1a: (TS23, RNA in situ)
- Rabl3: (TS23, RNA in situ)
- Rac3: (TS23, RNA in situ)
- Rag1: (TS23, RNA in situ)
- Rai1: (TS23, RNA in situ)
- Rapgef1: (TS23, RNA in situ)
- Rara: (TS23, RNA in situ)
- Rarg: (TS23, RNA in situ)
- Rassf8: (TS23, RNA in situ)
- Rbbp5: (TS23, RNA in situ)
- Rbl1: (TS23, RNA in situ)
- Rbm4: (TS23, RNA in situ)
- Rbpjl: (TS23, RNA in situ)
- Rcbtb1: (TS23, RNA in situ)
- Rcor3: (TS23, RNA in situ)
- Rela: (TS23, RNA in situ)
- Reln: (TS28, RNA in situ) PMID:9337136
- Ren1: (TS24, immunohistochemistry) PMID:21389089; (TS26, immunohistochemistry) PMID:21389089; 2 more
- Repin1: (TS23, RNA in situ)
- Rest: (TS23, RNA in situ)
- Rfng: (TS23, RNA in situ)
- Rfx1: (TS23, RNA in situ)
- Rfx5: (TS23, RNA in situ)
- Rfxank: (TS23, RNA in situ)
- Rgs5: (TS23, RNA in situ); (TS23, RNA in situ) PMID:21386911
- Rhobtb3 (Rho-related BTB domain containing 3): (TS23, RNA in situ)
- Rhox9: (TS23, RNA in situ)
- Rimkla: (TS23, RNA in situ)
- Ring1: (TS23, RNA in situ)
- Rlf: (TS23, RNA in situ)
- Rlim: (TS23, RNA in situ)
- Rnf10: (TS23, RNA in situ)
- Rnf11: (TS23, RNA in situ)
- Rnf111: (TS23, RNA in situ)
- Rnf115: (TS23, RNA in situ)
- Rnf138: (TS23, RNA in situ)
- Rnf14: (TS23, RNA in situ)
- Rnf149: (TS23, RNA in situ)
- Rnf180: (TS23, RNA in situ)
- Rnf185: (TS23, RNA in situ)
- Rnf19a: (TS23, RNA in situ)
- Rnf2: (TS23, RNA in situ)
- Rnf20: (TS23, RNA in situ)
- Rnf24: (TS23, RNA in situ)
- Rnf26: (TS23, RNA in situ)
- Rnf32: (TS23, RNA in situ)
- Rnf34: (TS23, RNA in situ)
- Rnf4: (TS23, RNA in situ)
- Rnf40: (TS23, RNA in situ)
- Rnf41: (TS23, RNA in situ)
- Rnf44: (TS23, RNA in situ)
- Rnf5: (TS23, RNA in situ)
- Rnf6: (TS23, RNA in situ)
- Rnf7: (TS23, RNA in situ)
- Rnf8: (TS23, RNA in situ)
- Robo4 (roundabout guidance receptor 4): (TS23, RNA in situ)
- Rock2: (TS23, RNA in situ)
- Rps6kb1: (TS23, RNA in situ)
- Rps6kb2 (ribosomal protein S6 kinase B2): (TS23, RNA in situ)
- Rpsa: (TS23, RNA in situ)
- Rreb1: (TS23, RNA in situ)
- Rtn4: (TS23, RNA in situ)
- Runx1: (TS23, RNA in situ)
- Runx1t1: (TS23, RNA in situ)
- Runx2: (TS23, RNA in situ)
- Runx3: (TS23, RNA in situ)
- Rybp: (TS23, RNA in situ)
- S1pr1: (TS23, RNA in situ)
- S1pr2: (TS23, RNA in situ)
- S1pr3: (TS23, RNA in situ)
- Sap30bp: (TS23, RNA in situ)
- Sart1: (TS23, RNA in situ)
- Sco1: (TS28, immunohistochemistry) PMID:20864674
- Scrt1: (TS23, RNA in situ)
- Scx: (TS23, RNA in situ)
- Sdc3: (TS23, RNA in situ)
- Sdcbp: (TS23, RNA in situ)
- Sel1l: (TS23, RNA in situ)
- Sema3b (sema domain, immunoglobulin domain (Ig), short basic domain, secreted, (semaphorin) 3B): (TS23, RNA in situ)
- Sema4c: (TS23, RNA in situ)
- Sema4g: (TS23, RNA in situ)
- Sema6c: (TS23, RNA in situ)
- Sema7a: (TS23, RNA in situ)
- Sertad2: (TS23, RNA in situ)
- Sf1: (TS23, RNA in situ)
- Sfrp1: (TS23, RNA in situ)
- Sharpin: (TS23, RNA in situ)
- Sin3b: (TS23, RNA in situ)
- Six4 (sine oculis-related homeobox 4): (TS23, RNA in situ)
- Six5 (sine oculis-related homeobox 5): (TS23, RNA in situ)
- Slco2a1: (TS23, RNA in situ)
- Slit1: (TS23, RNA in situ)
- Slit3: (TS23, RNA in situ)
- Smad2 (SMAD family member 2): (TS23, RNA in situ)
- Smad4: (TS23, RNA in situ)
- Smad7 (SMAD family member 7): (TS23, RNA in situ)
- Smarca1: (TS23, RNA in situ)
- Smarca2: (TS23, RNA in situ)
- Smarcal1: (TS23, RNA in situ)
- Smarcc2: (TS23, RNA in situ)
- Smarcd3 (SWI/SNF related BAF chromatin remodeling complex subunit D3): (TS23, RNA in situ)
- Smurf1: (TS23, RNA in situ)
- Smurf2: (TS23, RNA in situ)
- Snai1 (snail family zinc finger 1): (TS23, RNA in situ)
- Snai2: (TS23, RNA in situ)
- Snap91: (TS23, RNA in situ)
- Snapc2: (TS23, RNA in situ)
- Snapc4 (small nuclear RNA activating complex, polypeptide 4): (TS23, RNA in situ)
- Snapc5: (TS23, RNA in situ)
- Snf8: (TS23, RNA in situ)
- Snw1: (TS23, RNA in situ)
- Sox10: (TS23, RNA in situ)
- Sox13: (TS23, RNA in situ)
- Sox15: (TS23, RNA in situ)
- Sox17: (TS23, RNA in situ)
- Sox18: (TS23, RNA in situ); (TS23, RNA in situ) PMID:17452023; 1 more
- Sox30 (SRY (sex determining region Y)-box 30): (TS23, RNA in situ)
- Sox6: (TS23, RNA in situ)
- Sox7: (TS23, RNA in situ)
- Sp1: (TS23, RNA in situ)
- Sp2: (TS23, RNA in situ)
- Sp3: (TS23, RNA in situ)
- Sp6: (TS23, RNA in situ)
- Sparc (secreted acidic cysteine rich glycoprotein): (TS23, RNA in situ)
- Sparcl1: (TS28, RNA in situ) PMID:9199668
- Sphk2: (TS23, RNA in situ)
- Spi1: (TS23, RNA in situ)
- Sppl2a: (TS23, RNA in situ)
- Spryd4: (TS23, RNA in situ)
- Sqstm1: (TS23, RNA in situ)
- Sra1: (TS23, RNA in situ)
- Srebf1: (TS23, RNA in situ)
- Srebf2 (sterol regulatory element binding factor 2): (TS23, RNA in situ)
- Srf: (TS23, RNA in situ)
- Ssr1: (TS23, RNA in situ)
- Ssr3 (signal sequence receptor, gamma): (TS23, RNA in situ)
- Ssrp1: (TS23, RNA in situ)
- Sst: (TS23, RNA in situ)
- Stab1: (TS23, RNA in situ)
- Stab2: (TS23, RNA in situ)
- Stat3: (TS23, RNA in situ)
- Stat4: (TS23, RNA in situ)
- Stat5b: (TS23, RNA in situ)
- Stbd1: (TS23, RNA in situ)
- Stk3: (TS23, RNA in situ)
- Stk4 (serine/threonine kinase 4): (TS23, RNA in situ)
- Stmn2: (TS23, RNA in situ)
- Ston1 (stonin 1): (TS23, RNA in situ)
- Stxbp2: (TS23, RNA in situ)
- Supt5: (TS23, RNA in situ)
- Supt6: (TS23, RNA in situ)
- Syngr1: (TS23, RNA in situ)
- Tab1: (TS23, RNA in situ)
- Tacc2: (TS23, RNA in situ)
- Tacr1 (tachykinin receptor 1): (TS23, RNA in situ)
- Tacr2: (TS23, RNA in situ)
- Tacr3: (TS23, RNA in situ)
- Taf1 (TATA-box binding protein associated factor 1): (TS23, RNA in situ)
- Taf11: (TS23, RNA in situ)
- Taf15: (TS23, RNA in situ)
- Taf4b (TATA-box binding protein associated factor 4b): (TS23, RNA in situ)
- Taf5l: (TS23, RNA in situ)
- Taf7 (TATA-box binding protein associated factor 7): (TS23, RNA in situ)
- Taf9 (TATA-box binding protein associated factor 9): (TS23, RNA in situ)
- Tagln: (TS23, RNA in situ)
- Taok3: (TS23, RNA in situ)
- Tbc1d2b: (TS23, RNA in situ)
- Tbk1: (TS23, RNA in situ)
- Tbl1x: (TS23, RNA in situ)
- Tbp: (TS23, RNA in situ)
- Tbx1: (TS23, RNA in situ)
- Tbx10: (TS23, RNA in situ)
- Tbx15: (TS23, RNA in situ)
- Tbx18: (TS23, RNA in situ)
- Tbx19 (T-box 19): (TS23, RNA in situ)
- Tbx2: (TS23, RNA in situ)
- Tbx21: (TS23, RNA in situ)
- Tbx5: (TS23, RNA in situ)
- Tbx6: (TS23, RNA in situ)
- Tcea2: (TS23, RNA in situ)
- Tcf12: (TS23, RNA in situ)
- Tcf20: (TS23, RNA in situ)
- Tcf21: (TS23, RNA in situ)
- Tcf25: (TS23, RNA in situ)
- Tcf3: (TS23, RNA in situ)
- Tcf4: (TS23, RNA in situ); (TS23, RNA in situ) PMID:21267068
- Tcf7l1: (TS23, RNA in situ)
- Tcf7l2: (TS23, RNA in situ)
- Tead4: (TS23, RNA in situ)
- Tek: (TS23, RNA in situ)
- Tfam: (TS23, RNA in situ)
- Tfap2d: (TS23, RNA in situ)
- Tfap4: (TS23, RNA in situ)
- Tfcp2: (TS23, RNA in situ)
- Tfeb: (TS23, RNA in situ)
- Tgfb1i1: (TS23, RNA in situ); (TS23, RNA in situ) PMID:21386911
- Tgfb2: (TS23, RNA in situ)
- Tgfbr1 (transforming growth factor, beta receptor I): (TS23, RNA in situ)
- Tgfbr2: (TS23, RNA in situ)
- Tgif2: (TS23, RNA in situ)
- Tgif2lx1: (TS23, RNA in situ)
- Thap4: (TS23, RNA in situ)
- Thap7: (TS23, RNA in situ)
- Thbd: (TS23, RNA in situ)
- Thpo: (TS23, RNA in situ)
- Thra: (TS23, RNA in situ)
- Thrap3: (TS23, RNA in situ)
- Ticam1: (TS23, RNA in situ)
- Tie1: (TS23, RNA in situ)
- Tigd5: (TS23, RNA in situ)
- Timm10: (TS23, RNA in situ)
- Timm9: (TS23, RNA in situ)
- Tle1: (TS23, RNA in situ)
- Tlx1: (TS23, RNA in situ)
- Tmem255a: (TS21, RNA in situ)
- Tmem68 (transmembrane protein 68): (TS23, RNA in situ)
- Tmpo: (TS23, RNA in situ)
- Tmprss4: (TS23, RNA in situ)
- Tnfaip3: (TS23, RNA in situ)
- Tnfrsf10b: (TS23, RNA in situ)
- Tnfrsf13b: (TS23, RNA in situ)
- Tnfrsf13c: (TS23, RNA in situ)
- Tnfrsf17 (tumor necrosis factor receptor superfamily, member 17): (TS23, RNA in situ)
- Tnfrsf18: (TS23, RNA in situ)
- Tnfrsf1b: (TS23, RNA in situ)
- Tnfrsf9 (tumor necrosis factor receptor superfamily, member 9): (TS23, RNA in situ)
- Tnfsf10 (tumor necrosis factor (ligand) superfamily, member 10): (TS23, RNA in situ)
- Tnfsf11: (TS23, RNA in situ)
- Tnfsf13: (TS23, RNA in situ)
- Tnfsf13b: (TS23, RNA in situ)
- Tnfsf8: (TS23, RNA in situ)
- Tollip (toll interacting protein): (TS23, RNA in situ)
- Tomm6: (TS23, RNA in situ)
- Tpm2: (TS23, RNA in situ) PMID:21386911
- Traf1: (TS23, RNA in situ)
- Traf2: (TS23, RNA in situ)
- Traf4: (TS23, RNA in situ)
- Traf7 (TNF receptor-associated factor 7): (TS23, RNA in situ)
- Trak2: (TS23, RNA in situ)
- Trem1: (TS23, RNA in situ)
- Trem2: (TS23, RNA in situ)
- Trem3: (TS23, RNA in situ)
- Trerf1: (TS23, RNA in situ)
- Trh (thyrotropin releasing hormone): (TS23, RNA in situ)
- Trib3: (TS23, RNA in situ)
- Trim12c: (TS23, RNA in situ)
- Trim13: (TS23, RNA in situ)
- Trim16: (TS23, RNA in situ)
- Trim24: (TS23, RNA in situ)
- Trim26: (TS23, RNA in situ)
- Trim27: (TS23, RNA in situ)
- Trim3: (TS23, RNA in situ)
- Trim30a: (TS23, RNA in situ)
- Trim32: (TS23, RNA in situ)
- Trim33: (TS23, RNA in situ)
- Trim35 (tripartite motif-containing 35): (TS23, RNA in situ)
- Trim37: (TS23, RNA in situ)
- Trim39: (TS23, RNA in situ)
- Trim47: (TS23, RNA in situ)
- Trim8: (TS23, RNA in situ)
- Trip12: (TS23, RNA in situ)
- Trip13: (TS23, RNA in situ)
- Trip4: (TS23, RNA in situ)
- Trp53rkb: (TS23, RNA in situ)
- Trpm5: (TS23, RNA in situ)
- Tsc22d1: (TS23, RNA in situ)
- Tsc22d3: (TS23, RNA in situ)
- Tsc22d4: (TS23, RNA in situ)
- Tshr: (TS23, RNA in situ)
- Tshz1: (TS23, RNA in situ)
- Tspan13: (TS23, RNA in situ)
- Tst (thiosulfate sulfurtransferase, mitochondrial): (TS23, RNA in situ)
- Ttf1: (TS23, RNA in situ)
- Tulp1: (TS23, RNA in situ)
- Twist1: (TS23, RNA in situ)
- Ubox5: (TS23, RNA in situ)
- Ubr7: (TS23, RNA in situ)
- Ubtf: (TS23, RNA in situ)
- Uhrf2: (TS23, RNA in situ)
- Unc5b: (TS23, RNA in situ)
- Unc5c: (TS23, RNA in situ)
- Usf1 (upstream transcription factor 1): (TS23, RNA in situ)
- Usp40: (TS28, immunohistochemistry) PMID:28148530
- Uty: (TS23, RNA in situ)
- Vangl2 (VANGL planar cell polarity 2): (TS23, RNA in situ)
- Vegfa: (TS23, RNA in situ)
- Vegfb (vascular endothelial growth factor B): (TS25, immunohistochemistry) PMID:10340753
- Vegfc: (TS23, RNA in situ)
- Vipr2 (vasoactive intestinal peptide receptor 2): (TS23, RNA in situ)
- Vps26b: (TS23, RNA in situ)
- Vps72: (TS23, RNA in situ)
- Vwf: (TS26, immunohistochemistry) PMID:20713964; (TS23, RNA in situ)
- Wbp4: (TS23, RNA in situ)
- Wdfy2: (TS23, RNA in situ)
- Wnt16: (TS23, RNA in situ)
- Wnt5b: (TS23, RNA in situ)
- Wwtr1: (TS23, RNA in situ)
- Xiap (X-linked inhibitor of apoptosis): (TS23, RNA in situ)
- Yeats4: (TS23, RNA in situ)
- Zbtb1: (TS23, RNA in situ)
- Zbtb11: (TS23, RNA in situ)
- Zbtb17: (TS23, RNA in situ)
- Zbtb18: (TS23, RNA in situ)
- Zbtb21: (TS23, RNA in situ)
- Zbtb22: (TS23, RNA in situ)
- Zbtb24: (TS23, RNA in situ)
- Zbtb25: (TS23, RNA in situ)
- Zbtb37 (zinc finger and BTB domain containing 37): (TS23, RNA in situ)
- Zbtb38: (TS23, RNA in situ)
- Zbtb4 (zinc finger and BTB domain containing 4): (TS23, RNA in situ)
- Zbtb40: (TS23, RNA in situ)
- Zbtb41: (TS23, RNA in situ)
- Zbtb44 (zinc finger and BTB domain containing 44): (TS23, RNA in situ)
- Zbtb46: (TS23, RNA in situ)
- Zbtb48: (TS23, RNA in situ)
- Zbtb9: (TS23, RNA in situ)
- Zc3h3: (TS23, RNA in situ)
- Zc3h6: (TS23, RNA in situ)
- Zcchc14: (TS23, RNA in situ)
- Zdhhc16: (TS23, RNA in situ)
- Zeb2: (TS23, RNA in situ)
- Zfand5: (TS23, RNA in situ)
- Zfhx2: (TS23, RNA in situ)
- Zfp1: (TS23, RNA in situ)
- Zfp105: (TS23, RNA in situ)
- Zfp106: (TS23, RNA in situ)
- Zfp119a: (TS23, RNA in situ)
- Zfp12: (TS23, RNA in situ)
- Zfp142: (TS23, RNA in situ)
- Zfp143: (TS23, RNA in situ)
- Zfp146 (zinc finger protein 146): (TS23, RNA in situ)
- Zfp169: (TS23, RNA in situ)
- Zfp180: (TS23, RNA in situ)
- Zfp207: (TS23, RNA in situ)
- Zfp212 (Zinc finger protein 212): (TS23, RNA in situ)
- Zfp213: (TS23, RNA in situ)
- Zfp24: (TS23, RNA in situ)
- Zfp260 (zinc finger protein 260): (TS23, RNA in situ)
- Zfp263: (TS23, RNA in situ)
- Zfp27: (TS23, RNA in situ)
- Zfp275: (TS23, RNA in situ)
- Zfp277: (TS23, RNA in situ)
- Zfp281: (TS23, RNA in situ)
- Zfp282 (zinc finger protein 282): (TS23, RNA in situ)
- Zfp292: (TS23, RNA in situ)
- Zfp3: (TS23, RNA in situ)
- Zfp318 (zinc finger protein 318): (TS23, RNA in situ)
- Zfp319: (TS23, RNA in situ)
- Zfp322a: (TS23, RNA in situ)
- Zfp324 (zinc finger protein 324): (TS23, RNA in situ)
- Zfp326: (TS23, RNA in situ)
- Zfp329: (TS23, RNA in situ)
- Zfp334: (TS23, RNA in situ)
- Zfp346: (TS23, RNA in situ)
- Zfp354b: (TS23, RNA in situ)
- Zfp358: (TS23, RNA in situ)
- Zfp36: (TS23, RNA in situ)
- Zfp369: (TS23, RNA in situ)
- Zfp36l1: (TS23, RNA in situ)
- Zfp382: (TS23, RNA in situ)
- Zfp384: (TS23, RNA in situ)
- Zfp397: (TS23, RNA in situ)
- Zfp398: (TS23, RNA in situ)
- Zfp41: (TS23, RNA in situ)
- Zfp410: (TS23, RNA in situ)
- Zfp422: (TS23, RNA in situ)
- Zfp423: (TS23, RNA in situ)
- Zfp426: (TS23, RNA in situ)
- Zfp445: (TS23, RNA in situ)
- Zfp446: (TS23, RNA in situ)
- Zfp449: (TS23, RNA in situ)
- Zfp46: (TS23, RNA in situ)
- Zfp462: (TS23, RNA in situ)
- Zfp467: (TS23, RNA in situ)
- Zfp472: (TS23, RNA in situ)
- Zfp51: (TS23, RNA in situ)
- Zfp513 (zinc finger protein 513): (TS23, RNA in situ)
- Zfp521 (zinc finger protein 521): (TS23, RNA in situ)
- Zfp523: (TS23, RNA in situ)
- Zfp526: (TS23, RNA in situ)
- Zfp532 (zinc finger protein 532): (TS23, RNA in situ)
- Zfp566: (TS23, RNA in situ)
- Zfp574: (TS23, RNA in situ)
- Zfp592: (TS23, RNA in situ)
- Zfp60: (TS23, RNA in situ)
- Zfp606: (TS23, RNA in situ)
- Zfp612: (TS23, RNA in situ)
- Zfp62: (TS23, RNA in situ)
- Zfp623: (TS23, RNA in situ)
- Zfp626: (TS23, RNA in situ)
- Zfp628: (TS23, RNA in situ)
- Zfp639: (TS23, RNA in situ)
- Zfp653: (TS23, RNA in situ)
- Zfp661: (TS23, RNA in situ)
- Zfp668: (TS23, RNA in situ)
- Zfp672: (TS23, RNA in situ)
- Zfp687: (TS23, RNA in situ)
- Zfp688 (zinc finger protein 688): (TS23, RNA in situ)
- Zfp692: (TS23, RNA in situ)
- Zfp740: (TS23, RNA in situ)
- Zfp760: (TS23, RNA in situ)
- Zfp764: (TS23, RNA in situ)
- Zfp768: (TS23, RNA in situ)
- Zfp777 (zinc finger protein 777): (TS23, RNA in situ)
- Zfp780b: (TS23, RNA in situ)
- Zfp787: (TS23, RNA in situ)
- Zfp825: (TS23, RNA in situ)
- Zfp9: (TS23, RNA in situ)
- Zfp90: (TS23, RNA in situ)
- Zfp92: (TS23, RNA in situ)
- Zfp937: (TS23, RNA in situ)
- Zfp94: (TS23, RNA in situ)
- Zfp991: (TS23, RNA in situ)
- Zfpl1: (TS23, RNA in situ)
- Zfr: (TS23, RNA in situ)
- Zfx (zinc finger protein X-linked): (TS23, RNA in situ)
- Zfy1: (TS23, RNA in situ)
- Zfyve16: (TS23, RNA in situ)
- Zfyve27: (TS23, RNA in situ)
- Zfyve9: (TS23, RNA in situ)
- Zhx1: (TS23, RNA in situ)
- Zhx2: (TS23, RNA in situ)
- Zic1: (TS23, RNA in situ)
- Zic4: (TS23, RNA in situ)
- Zik1: (TS23, RNA in situ)
- Zim1 (zinc finger, imprinted 1): (TS23, RNA in situ)
- Zkscan16: (TS23, RNA in situ)
- Zkscan3 (zinc finger with KRAB and SCAN domains 3): (TS23, RNA in situ)
- Zkscan6: (TS23, RNA in situ)
- Zkscan8: (TS23, RNA in situ)
- Zmat2: (TS23, RNA in situ)
- Zmat5: (TS23, RNA in situ)
- Zmiz2: (TS23, RNA in situ)
- Zmym3: (TS23, RNA in situ)
- Zmym5: (TS23, RNA in situ)
- Zmynd19 (zinc finger, MYND domain containing 19): (TS23, RNA in situ)
- Zmynd8: (TS23, RNA in situ)
- Znrf1: (TS23, RNA in situ)
- Zpr1: (TS23, RNA in situ)
- Zranb1 (zinc finger, RAN-binding domain containing 1): (TS23, RNA in situ)
- Zranb2 (zinc finger, RAN-binding domain containing 2): (TS23, RNA in situ)
- Zscan20: (TS23, RNA in situ)
- Zxdb: (TS23, RNA in situ)
- Zyx: (TS23, RNA in situ)

Further genes annotated to more specific terms (67):
- Efna1 (ephrin A1)
- Id3 (inhibitor of DNA binding 3)
- Col4a1 (collagen, type IV, alpha 1)
- Synpo (synaptopodin)
- Depp1 (DEPP1 autophagy regulator)
- Crip2 (cysteine rich protein 2)
- Clic4 (chloride intracellular channel 4)
- Egfl7 (EGF-like domain 7)
- Id2 (inhibitor of DNA binding 2)
- Hbb-bh1 (hemoglobin Z, beta-like embryonic chain)
- Akr1b7 (aldo-keto reductase family 1, member B7)
- Igfbp5 (insulin-like growth factor binding protein 5)
- Carmn (cardiac mesoderm enhancer-associated non-coding RNA)
- Sema5a (sema domain, seven thrombospondin repeats (type 1 and type 1-like), transmembrane domain (TM) and short cytoplasmic domain, (semaphorin) 5A)
- Ly6a (lymphocyte antigen 6 family member A)
- Bmp7 (bone morphogenetic protein 7)
- Baz2a (bromodomain adjacent to zinc finger domain, 2A)
- Mgp (matrix Gla protein)
- Clu (clusterin)
- Vim (vimentin)
- Eral1 (Era like 12S mitochondrial rRNA chaperone 1)
- Flt1 (FMS-like tyrosine kinase 1)
- Tmem100 (transmembrane protein 100)
- Lmo7 (LIM domain only 7)
- Ptp4a3 (protein tyrosine phosphatase 4a3)
- Vezf1 (vascular endothelial zinc finger 1)
- Pald1 (phosphatase domain containing, paladin 1)
- Adam19 (ADAM metallopeptidase domain 19)
- Plat (plasminogen activator, tissue)
- Sat1 (spermidine/spermine N1-acetyl transferase 1)
- Slc14a1 (solute carrier family 14 (urea transporter), member 1)
- Loxl1 (lysyl oxidase-like 1)
- Myh11 (myosin, heavy polypeptide 11, smooth muscle)
- Thsd4 (thrombospondin, type I, domain containing 4)
- Dstyk (dual serine/threonine and tyrosine protein kinase)
- Adh1 (alcohol dehydrogenase 1 (class I))
- Kcnj8 (potassium inwardly-rectifying channel, subfamily J, member 8)
- Fbn1 (fibrillin 1)
- Vip (vasoactive intestinal polypeptide)
- Nuak1 (NUAK family, SNF1-like kinase, 1)
- Rassf9 (Ras association (RalGDS/AF-6) domain family (N-terminal) member 9)
- Dock1 (dedicator of cytokinesis 1)
- Mafb (MAF bZIP transcription factor B)
- Id1 (inhibitor of DNA binding 1, HLH protein)
- Klhl4 (kelch-like 4)
- Cdh11 (cadherin 11)
- Procr (protein C receptor, endothelial)
- Actc1 (actin, alpha, cardiac muscle 1)
- Acta2 (actin alpha 2, smooth muscle, aorta)
- Fhl1 (four and a half LIM domains 1)
- Cldn6 (claudin 6)
- Itgav (integrin alpha V)
- Angpt1 (angiopoietin 1)
- Neurod4 (neurogenic differentiation 4)
- Tead1 (TEA domain family member 1)
- Col15a1 (collagen, type XV, alpha 1)
- Cpm (carboxypeptidase M)
- Wnk4 (WNK lysine deficient protein kinase 4)
- Gsn (gelsolin)
- Emilin1 (elastin microfibril interfacer 1)
- Col4a2 (collagen, type IV, alpha 2)
- Zbtb7a (zinc finger and BTB domain containing 7a)
- S100a10 (S100 calcium binding protein A10 (calpactin))
- Zfp87 (zinc finger protein 87)
- Fkbp10 (FK506 binding protein 10)
- Agtr2 (angiotensin II receptor, type 2)
- Ldha (lactate dehydrogenase A)
